# oculomotor nerve formation

Organism: Homo sapiens
Source: Harmonizome dataset GO Biological Process Annotations 2023
Set type: biological process
Association: gene-biological process associations from curated gene annotations
Measurement: association by literature curation

The process that gives rise to the oculomotor nerve. This process pertains to the initial formation of a structure from unspecified parts. This motor nerve innervates all extraocular muscles except the superior oblique and the lateral rectus muscles. The superior division supplies the levator palpebrae superioris and superior rectus muscles. The inferior division supplies the medial rectus, inferior rectus and inferior oblique muscles. This nerve also innervates the striated muscles of the eyelid. Pupillary constriction and lens movement are mediated by this nerve for near vision. In the orbit the inferior division sends branches that enter the ciliary ganglion where they form functional contacts (synapses) with the ganglion cells. The ganglion cells send nerve fibers into the back of the eye where they travel to ultimately innervate the ciliary muscle and the constrictor pupillae muscle. (Gene Ontology, GO_0021623)

Genes (1):
TFAP2A

Link: http://amigo.geneontology.org/amigo/term/GO_0021623
